Ventral Excitatory Neuron 2, spinal cord
Homo sapiens, Human Reference Atlas ASCT+B tables

Located in: lumbar spinal cord ventral horn
Organ: spinal cord
References: https://doi.org/10.1016/j.neuron.2023.01.007

Gene markers (3):
- ZFHX3 (zinc finger homeobox 3)
- RNF220 (ring finger protein 220)
- FOXP2 (forkhead box P2)
